Organism: Mus musculus
Source: miEAA, NPInter precursor

microRNAs (1):
mmu-mir-34a

microRNA set: NONMMUG026948
